Organism: Homo sapiens
Source: CellMarker 2.0
Tissue: Intestine
Condition: normal

Marker genes (1):
- PHLDA1 (pleckstrin homology like domain family A member 1): experiment (PMID 21558389)

Cell type: Intestinal epithelial stem cell, Intestine
Cell Ontology: CL:0000034
Papers: PHLDA1 expression marks the putative epithelial stem cells and contributes to intestinal tumorigenesis. Cancer research 2011 (PMID 21558389)
